# T47D

Organism: Homo sapiens
Source: Harmonizome dataset CCLE Cell Line Gene Expression Profiles
Set type: cell line
Association: gene-cell line associations by differential expression of gene across cell lines
Measurement: gene expression by microarray

High expression (441):
PGR, PIP, SERPINA6, ABCC12, MAP6D1, DRC12, GNMT, ABCC13, PRLR, PPM1J, GHR, ALDH6A1, ACOT4, TP53I3, RBSN, LRSAM1, TMEM25, CSAD, TRAPPC4, ABCC11, SFXN2, BNIPL, PPP4R4, ERI2, RABEP1,
DNAJC28, ACOT6, LURAP1L, LINC00173, TRPV6, KCTD6, GRIK4, MED13L, IL17RC, MLH1, SPA17, ANXA9, RAB18, DHTKD1, LYRM9, LOC100129620, VPS37C, ODAD3, MYRFL, C5AR2, PIH1D2, ZNF552, SOWAHA, PGCKA1, ACER1,
FKBP4, MCCC1, PCDHB8, GRIK1-AS2, DEGS2, CPAMD8, LDHD, HFE, PCP4L1, GREB1, AMZ1, SURF1, SUOX, KLF8, GRPR, COQ6, WWC3, SUMF1, PCDHB17P, MLYCD, TM7SF2, ZBTB42, PTGR2, CLCA3P, EI24,
WDR53, REEP5, RANBP3L, ESR1, DSCAM-AS1, ELF5, OTOR, MGP, IGSF5, PLEKHH3, TRPS1, POLR2G, FOXRED1, PTPMT1, ACAD10, PCDHA3, PXMP4, REEP6, GH2, VAV3, PIGX, STAG3L4, CBR3-AS1, ADIPOQ, CCL28,
ISCA2, CARD14, COPZ1, MYORG, GATA3, PDPK1, HARBI1, RTP1, NCAM2, LOC401052, KAZALD1, PBLD, LCA5L, PUS3, FYB2, GASK1A, RLN2, CLIC3, GUCY2F, ESRP2, SDHAF2, ARL3, MPP7, LOC100132735, TMEM139,
PDHB, MTERF2, LOC100506497, ABHD1, ZNF778, IFT43, CCDC170, LOC100506368, MED7, RBBP7, SLC25A16, SCYL2, MIF4GD, VPS8, MON2, FLT4, FLJ37201, GSTZ1, CHRNA5, NHERF1, ZNF35, TIRAP, FAM221B, MINDY1, DNAJC19,
PARL, ZFYVE26, GSTM3, AGR3, SLC9A2, ARHGEF38, PCDHGA1, LRTOMT, TMEM175, P2RX6, GK5, CHURC1, GGT6, MFSD11, COG4, LMLN, DCXR, DNAJC30, CALCR, OXLD1, TTLL13, PTGER3, RUSC1, GIN1, SLC25A41,
CLP1, PGBD4, MIEF2, TTC39A, USP30, VPS33A, SLURP1, BCAR4, RHPN1-AS1, DERA, SMCR8, VIPAS39, CCDC125, LIN28A, MRPL49, RERG, SCUBE2, RIBC1, C11ORF48, CYP4Z2P, SATB1, PCDHGB5, KIFBP, LOC100505666, VPS11,
WDR26, MED19, C8orf34, DPAGT1, COQ5, FYTTD1, OAZ3, PRKAG1, CFAP206, GINS2, STC2, TUBBP5, COASY, TRIL, SPINK13, NFS1, DSCAML1, ZMAT2, EPM2AIP1, FAM149B1, OR8D2, EMSY, GOLGA2, LMO4, PIERCE1,
LOC339166, SRARP, MRPL22, DPH6, CT62, OLFML3, SCGB3A1, ARL1, DYNLT2B, EFHD1, NIT1, TMEM106C, HOXC10, USP10, GGPS1, MFN1, HILPDA, LRRC46, ST20-AS1, PPP3R2, RTN2, ZW10, TNK2, HIF1AN, CDC20B,
CREB3L4, ALAD, RAB5C, TDRD5, LOC100505942, EPN3, RDM1, ZNF440, NPEPPS, CCDC121, TMEM186, STRA13, NSUN7, CKMT2, IRX5, TMPRSS13, LOC285740, SIDT2, CCDC191, JMJD7, CLEC3A, RNF135, ZNF630, ZNF233, TRAPPC2L,
SIDT1, NUDT12, TRIP11, TENT5B, EFCAB11, PCDHGA10, OLFM1, GOLGA1, ABCA12, IFT25, AGGF1, HID1, GABRA6, NAAA, ACSF3, BRWD1-AS1, PHYH, FUNDC1, HEATR4, TCTN1, RHOT1, SRPRA, SEPTIN8, MPHOSPH6, ACOX1,
MTARC2, DEPDC4, TMEM132A, FRS2, ZNF839, SMUG1, NDUFB5, ALDH9A1, OGFOD2, ARRDC1, PIGZ, RTN4RL2, COMMD9, SLC40A1, PGLYRP2, TOB1, RGL2, BDH1, HSD17B8, TRBV10-2, FMN1, SENP5, EFNA3, VPS26B, LDB1,
SMCO3, NPDC1, FAM161B, ETFBKMT, EXD2, GPR158, RNF13, SERPINA10, TUBG2, VEPH1, KCTD3, CCNO, LOC100130502, MTCH2, TGFB3, CHRNB3, SLC24A3, TIMM17B, TMEM134, KDM4B, KCNK2, ZFYVE21, ASB10, FOLR1, MBTPS1,
SYCP2, TEFM, ZBTB40, POMT1, DNALI1, FBXW4, CRAT, ADHFE1, PAXX, ZNF485, LRRN3, SEC14L5, CYP4X1, GOLGA4, ENPP5, TMEM79, HYLS1, C11orf65, SRGAP3, ELOVL3, MAS1L, FRAT1, ZCRB1, BFSP2, SNX19,
DNAAF1, SPDEF, COX15, HSD17B1, RIOX1, EIF2B5, KRTAP4-7, DORIP1, CCDC15, B3GNT1, NUBPL, DNAJC17, RASGEF1A, OCEL1, RORC, PFKFB3, IFT122, BPIFA3, TMEM218, NOL3, DIABLO, KBTBD4, GRHL2, SOD3, HDAC11,
DLG5, SNRNP35, CRABP2, CA12, IARS2, TMEM116, RAB1B, RAB9BP1, TFRC, ETNK2, ENDOV, TNRC18, TEX56P, PAAF1, COPB2, PRSS27, MOGAT1, PARD6A, AKTIP, ERICH4, CXCL12, HPSE2, ROGDI, DLG2, CLDN3,
ELAPOR1, HOTAIR, GGCT, FRA10AC1, DHRS13, MCHR1, MFAP1, PEX11B, IQCH, AMFR, BBOF1, XBP1, NECAB3, VPS45, MARVELD3, ASB11

Low expression (129):
- CLASP1 (cytoplasmic linker associated protein 1)
- CAB39 (calcium binding protein 39)
- LPIN2 (lipin 2)
- RPS6KA3 (ribosomal protein S6 kinase A3)
- PHB2 (prohibitin 2)
- PIP4P2 (phosphatidylinositol-4,5-bisphosphate 4-phosphatase 2)
- TPI1 (triosephosphate isomerase 1)
- FTL (ferritin light chain)
- NHEJ1 (non-homologous end joining factor 1)
- MED23 (mediator complex subunit 23)
- TARS1 (threonyl-tRNA synthetase 1)
- WDR43 (WD repeat domain 43)
- AGPS (alkylglycerone phosphate synthase)
- TPM4 (tropomyosin 4)
- FASTKD1 (FASTK mitochondrial RNA regulator 1)
- ANKRD30BL (ankyrin repeat domain 30B like)
- SDHAF3 (succinate dehydrogenase complex assembly factor 3)
- ADCY7 (adenylate cyclase 7)
- GAPDH (glyceraldehyde-3-phosphate dehydrogenase)
- SAMD4B (sterile alpha motif domain containing 4B)
- PPP1R12C (protein phosphatase 1 regulatory subunit 12C)
- PLEKHM3 (pleckstrin homology domain containing M3)
- ZNF280C (zinc finger protein 280C)
- NUCLEOLIN (nucleolin multifunctional protein)
- KCMF1 (potassium channel modulatory factor 1)
- GADD45A (growth arrest and DNA damage inducible alpha)
- MTHFD1L (methylenetetrahydrofolate dehydrogenase (NADP+ dependent) 1 like)
- STARD7 (StAR related lipid transfer domain containing 7)
- BTG3 (BTG anti-proliferation factor 3)
- CCDC54 (coiled-coil domain containing 54)
- SLC16A1 (solute carrier family 16 member 1)
- SPEN (spen family transcriptional repressor)
- RTCA (RNA 3'-terminal phosphate cyclase)
- NDUFA9 (NADH:ubiquinone oxidoreductase subunit A9)
- LOC285095
- WNT5B (Wnt family member 5B)
- NRXN3 (neurexin 3)
- LOC100506922
- RLIM (ring finger protein, LIM domain interacting)
- NPTX2 (neuronal pentraxin 2)
- CBFB (core-binding factor subunit beta)
- SLC7A1 (solute carrier family 7 member 1)
- SPPL2C (signal peptide peptidase like 2C)
- DDX47 (DEAD-box helicase 47)
- RAB11FIP2 (RAB11 family interacting protein 2)
- ZNF746 (zinc finger protein 746)
- ITPRIP (inositol 1,4,5-trisphosphate receptor interacting protein)
- ABTB1 (ankyrin repeat and BTB domain containing 1)
- SH3KBP1 (SH3 domain containing kinase binding protein 1)
- ZNF275 (zinc finger protein 275)
- CDCA7 (cell division cycle associated 7)
- PPP6R1 (protein phosphatase 6 regulatory subunit 1)
- SUPT5H (SPT5 homolog, DSIF elongation factor subunit)
- CMPK1 (cytidine/uridine monophosphate kinase 1)
- RGL4 (ral guanine nucleotide dissociation stimulator like 4)
- PHF6 (PHD finger protein 6)
- MACF1 (microtubule actin crosslinking factor 1)
- FBXO11 (F-box protein 11)
- CD320 (CD320 molecule)
- PAPOLG (poly(A) polymerase gamma)
- KRTAP3-2 (keratin associated protein 3-2)
- IRAK1 (interleukin 1 receptor associated kinase 1)
- GCLM (glutamate-cysteine ligase modifier subunit)
- ORMDL1 (ORMDL sphingolipid biosynthesis regulator 1)
- HSD17B11 (hydroxysteroid 17-beta dehydrogenase 11)
- EMG1 (EMG1 N1-specific pseudouridine methyltransferase)
- GPI (glucose-6-phosphate isomerase)
- SP3 (Sp3 transcription factor)
- NCOA7 (nuclear receptor coactivator 7)
- INPP1 (inositol polyphosphate-1-phosphatase)
- APBA3 (amyloid beta precursor protein binding family A member 3)
- SHANK3 (SH3 and multiple ankyrin repeat domains 3)
- MRPL51 (mitochondrial ribosomal protein L51)
- UXS1 (UDP-glucuronate decarboxylase 1)
- ECHDC1 (ethylmalonyl-CoA decarboxylase 1)
- SPATA24 (spermatogenesis associated 24)
- GK2 (glycerol kinase 2)
- ADAM17 (ADAM metallopeptidase domain 17)
- PEX5 (peroxisomal biogenesis factor 5)
- MIGA1 (mitoguardin 1)
- M6PR (mannose-6-phosphate receptor, cation dependent)
- CIAO2B (cytosolic iron-sulfur assembly component 2B)
- ZNF777 (zinc finger protein 777)
- KIAA2013 (KIAA2013)
- CCT7 (chaperonin containing TCP1 subunit 7)
- ACTR3 (actin related protein 3)
- GID4 (GID complex subunit 4 homolog)
- KLHL2 (kelch like family member 2)
- SLC35B4 (solute carrier family 35 member B4)
- CLDND1 (claudin domain containing 1)
- PM20D2 (peptidase M20 domain containing 2)
- HPRT1 (hypoxanthine phosphoribosyltransferase 1)
- ZBTB18 (zinc finger and BTB domain containing 18)
- HEXA-AS1 (HEXA antisense RNA 1)
- UBE2H (ubiquitin conjugating enzyme E2 H)
- DOCK2 (dedicator of cytokinesis 2)
- METAP1 (methionyl aminopeptidase 1)
- EFNB1 (ephrin B1)
- RANGRF (RAN guanine nucleotide release factor)
- LOC648987
- XIAP (X-linked inhibitor of apoptosis)
- DNMBP (dynamin binding protein)
- PTDSS2 (phosphatidylserine synthase 2)
- GNB1L (G protein subunit beta 1 like)
- FMNL2 (formin like 2)
- MTTP (microsomal triglyceride transfer protein)
- BOLL (boule RNA binding protein)
- LINC01587 (long independently transcribed non-coding RNA 1587)
- STK32A (serine/threonine kinase 32A)
- CAMK2D (calcium/calmodulin dependent protein kinase II delta)
- STK25 (serine/threonine kinase 25)
- TNPO3 (transportin 3)
- SPAG11B (sperm associated antigen 11B)
- ODC1 (ornithine decarboxylase 1)
- CHIC2 (cysteine rich hydrophobic domain 2)
- NPR2 (natriuretic peptide receptor 2)
- ZNF644 (zinc finger protein 644)
- KTI12 (KTI12 chromatin associated homolog)
- PABIR2 (PABIR family member 2)
- VMA21 (vacuolar ATPase assembly factor VMA21)
- CCDC82 (coiled-coil domain containing 82)
- ABCC4 (ATP binding cassette subfamily C member 4 (PEL blood group))
- HBE1 (hemoglobin subunit epsilon 1)
- AKIRIN1 (akirin 1)
- PPM1G (protein phosphatase, Mg2+/Mn2+ dependent 1G)
- LOC284933
- PCDH11Y (protocadherin 11 Y-linked)
- MBL2 (mannose binding lectin 2)
- QSOX1 (quiescin sulfhydryl oxidase 1)
